Gene list: MP:0000822 abnormal brain ventricle morphology
Species: Mus musculus
Database: Enrichr library MGI Mammalian Phenotype 2017
Set type: genes associated with a phenotype

Genes (17):
Aga, Akt3, Casp9, Ccp110, Cdon, Dscam, Foxj1, Hsf1, Htt, L1cam, Pak1ip1, Pax3, Plxnb2, Slc4a10, Trim71, Vangl2, Wasf2
